# negative regulation of synaptic vesicle recycling (GO:1903422)

Organism: Mus musculus
Source: miEAA, GO Annotations indirect mature

microRNAs (7):
- mmu-miR-329-3p
- mmu-miR-466i-3p
- mmu-miR-590-5p
- mmu-miR-340-5p
- mmu-miR-362-3p
- mmu-miR-5104
- mmu-miR-21a-5p
